Organism: Mus musculus
Source: Alliance of Genome Resources curated wild-type expression
Aspect: anatomical structure

Genes expressed here (5):
- Chrng (cholinergic receptor, nicotinic, gamma polypeptide): (TS23, RNA in situ) PMID:21267068
- Mirg (miRNA containing gene): (TS23, RNA in situ) PMID:22033866
- Pygm (muscle glycogen phosphorylase): (TS23, RNA in situ) PMID:21267068
- Set (SET nuclear proto-oncogene): (TS26, RNA in situ) PMID:10847589
- Tmem14c (transmembrane protein 14C): (TS23, RNA in situ) PMID:21267068

Structure: erector spinae
Identifier: EMAPA:18168
Parent terms: is a axial muscle
